# adenylate cyclase inhibiting G protein-coupled glutamate receptor activity

Organism: Bos taurus
Source: Gene Ontology annotations
Aspect: molecular function
Evidence codes: IBA biological aspect of ancestor; IEA electronic annotation

Combining with glutamate and transmitting the signal across the membrane by activating the alpha-subunit of an associated heterotrimeric G-protein complex to inhibit downstream adenylate cyclase activity.

Genes annotated directly (4):
- GRM5 (glutamate metabotropic receptor 5): enables, IBA
- GRIK3 (glutamate ionotropic receptor kainate type subunit 3): enables, IEA
- GRM4 (glutamate metabotropic receptor 4): enables, IBA
- GRM6 (glutamate metabotropic receptor 6): enables, IBA

Further genes annotated to more specific terms (3):
GRM7 GRM2 GRM8

Identifier: GO:0001640
Synonyms: adenylyl cyclase inhibiting metabotropic glutamate receptor activity
Parent terms: is a G protein-coupled glutamate receptor activity
Child terms with annotated genes: group II metabotropic glutamate receptor activity (1); group III metabotropic glutamate receptor activity (2)
